Organism: Xenopus tropicalis
Source: Gene Ontology annotations
Aspect: molecular function
Evidence codes: IBA biological aspect of ancestor; IEA electronic annotation

Genes annotated directly (3):
- neil1 (nei-like DNA glycosylase 1): enables, IEA; IBA
- neil2 (nei-like DNA glycosylase 2): enables, IEA; IBA
- neil3 (nei-like DNA glycosylase 3): enables, IBA

Genes annotated directly: enables, IEA (5):
- mpg (N-methylpurine DNA glycosylase)
- nthl1 (nth-like DNA glycosylase 1)
- ogg1 (8-oxoguanine DNA glycosylase)
- smug1 (single-strand-selective monofunctional uracil-DNA glycosylase 1)
- tdg (thymine DNA glycosylase)

Further genes annotated to more specific terms (3):
mutyh ung mbd4

GO term: DNA N-glycosylase activity
Catalysis of the removal of damaged bases by cleaving the N-C1' glycosidic bond between the target damaged DNA base and the deoxyribose sugar. The reaction releases a free base and leaves an apurinic/apyrimidinic (AP) site.
Identifier: GO:0019104
Synonyms: DNA glycosylase activity
Parent terms: is a hydrolase activity, hydrolyzing N-glycosyl compounds; is a catalytic activity, acting on DNA
Child terms with annotated genes: mismatch base pair DNA N-glycosylase activity (3); oxidized base lesion DNA N-glycosylase activity (4); alkylbase DNA N-glycosylase activity (1); deaminated base DNA N-glycosylase activity (3)
